Organism: Homo sapiens
Source: Enrichr library DisGeNET
Set type: genes associated with a disease
Resource: https://www.disgenet.org

Genes (10):
- MYH3 (myosin heavy chain 3)
- KCNJ6 (potassium inwardly rectifying channel subfamily J member 6)
- SEMA3E (semaphorin 3E)
- NALCN (sodium leak channel, non-selective)
- EZH2 (enhancer of zeste 2 polycomb repressive complex 2 subunit)
- PIK3R1 (phosphoinositide-3-kinase regulatory subunit 1)
- RUNX2 (RUNX family transcription factor 2)
- CHD7 (chromodomain helicase DNA binding protein 7)
- TWIST2 (twist family bHLH transcription factor 2)
- PIEZO2 (piezo type mechanosensitive ion channel component 2)

Set: Dimple chin
